ITGAE (Homo sapiens): relations recorded in curated interaction databases

ITGAE interacts with CDH1 (BioGRID/HPRD) [PMID 10790430, 12434297]; CHFR (IntAct/HPRD) [PMID 16169070]; EED (BIND/BioGRID/HPRD) [PMID 9765275]; ITGB7 (HPRD) [PMID 10790430, 10837471]; METTL14 (BioGRID) [PMID 36597993]; RNF123 (BioGRID) [PMID 29676528]; TRIM25 (BioGRID) [PMID 29117863]; TRIM54 (IntAct/BioGRID) [PMID 31391242].
ITGAE is in a complex with CDH1 (CORUM) [PMID 10837471]; ITGB7 (IntAct/CORUM) [PMID 10837471, 12297042, 14681455, 19693543].